# SULT1B1

Organism: Homo sapiens
Source: Harmonizome dataset Pathway Commons Protein-Protein Interactions
Set type: interacting protein
Association: protein-protein associations from low-throughput or high-throughput protein-protein interaction data
Measurement: association by data aggregation

sulfotransferase family, cytosolic, 1B, member 1. Sulfotransferase enzymes catalyze the sulfate conjugation of many hormones, neurotransmitters, drugs, and xenobiotic compounds. These cytosolic enzymes are different in their tissue distributions and substrate specificities. The gene structure (number and length of exons) is similar among family members. However, the total genomic length of this gene is greater than that of other SULT1 genes. [provided by RefSeq, Jul 2008] (NCBI Entrez Gene Database, 27284)

Genes (1):
- POT1 (protection of telomeres 1)

Link: http://www.ncbi.nlm.nih.gov/gene/27284
